# oocyte maturation

Organism: Xenopus tropicalis
Source: Gene Ontology annotations
Aspect: biological process
Evidence codes: IBA biological aspect of ancestor

A developmental process, independent of morphogenetic (shape) change, that is required for an oocyte to attain its fully functional state. Oocyte maturation commences after reinitiation of meiosis commonly starting with germinal vesicle breakdown, and continues up to the second meiotic arrest prior to fertilization.

Genes annotated directly (3):
- zar1l (zygote arrest 1 like): involved in, IBA
- zar1l2 (zygote arrest 1 like 2): involved in, IBA
- zar1 (zygote arrest 1): involved in, IBA

Identifier: GO:0001556
Parent terms: is a developmental process involved in reproduction; is a cell maturation; part of oocyte development
